Relations of Homo sapiens RPP25L in MSigDB transcription factor motif sets, through Pathway Commons

RPP25L has its expression controlled by ESRRA; RUNX1; SREBF1; YY1.